# presynaptic vesicle morphology altered

Organism: Caenorhabditis elegans
Source: WormBase phenotype annotations

Vesicles in the presynaptic terminal differ in size, shape, or composition from those observed in control animals.

Genes whose perturbation gives this phenotype (1):
- unc-26 (Synaptojanin): (allele) WBPaper00004275

Identifier: WBPhenotype:0002372
Parent terms: is a vesicle morphology variant
